# negative regulation of cornification

Organism: Sus scrofa
Source: Gene Ontology annotations
Aspect: biological process
Evidence codes: IEA electronic annotation

Any process that stops, prevents or reduces the frequency, rate or extent of cornification.

Genes annotated directly (1):
- CDSN (corneodesmosin): involved in, IEA

Identifier: GO:1905716
Synonyms: down regulation of cornification; down-regulation of cornification; downregulation of cornification
Parent terms: is a negative regulation of programmed cell death; is a regulation of cornification
Regulates: negatively regulates cornification
